Organism: Sus scrofa
Source: TISSUES (Jensen lab), experiments channel; confidence from 1 to 5 (part 1 of 3)
Aspect: BrendaTissueOBO

Genes annotated directly: confidence 0, Array (3547):
A0A286ZHX0_PIG, A0A286ZW56_PIG, A0A287A642_PIG, A0A287ANG8_PIG, A0A287AP59_PIG, A0A287B4H3_PIG, A0A287B8J8_PIG, A0A480RQR3_PIG, A0A5G2QDV5_PIG, A0A5G2QDW9_PIG, A0A5G2QE41_PIG, A0A5G2QG23_PIG, A0A5G2QGQ9_PIG, A0A5G2QKY7_PIG, A0A5G2QQM5_PIG, A0A5G2QXZ6_PIG, A0A5G2QZ01_PIG, A0A5G2QZE0_PIG, A0A5G2R0J5_PIG, A0A5G2R693_PIG, A0A5G2R6Z1_PIG, A0A5G2RFA1_PIG, A0A5G2RGZ8_PIG, A0A5G2RNA6_PIG, A1BG,
A1CF, AAAS, AACS, AAMDC, AATF, ABAT, ABCA3, ABCA6, ABCA9, ABCB1, ABCB6, ABCC3, ABCC5, ABCF2, ABCG4, ABCG8, ABHD10, ABHD11, ABHD14A, ABHD3, ABI2, ABL1, ABL2, ABRA, ABRACL,
ABT1, ABTB1, ACAD10, ACADM, ACBD6, ACE, ACE2, ACER2, ACKR1, ACOT6, ACOT7, ACOT9, ACOX3, ACP6, ACSBG1, ACSF2, ACSM5, ACSS1, ACSS2, ACVRL1, ACYP1, ADAM10, ADAM11, ADAM12, ADAM22,
ADAM8, ADAMTS12, ADAMTS15, ADAMTS19, ADAMTS2, ADAMTS6, ADAMTSL1, ADAMTSL4, ADAP1, ADAP2, ADAR, ADARB1, ADAT1, ADAT2, ADCK1, ADCK2, ADCY1, ADCY5, ADCY6, ADD2, ADGB, ADGRA3, ADGRB2, ADGRB3, ADGRG2,
ADGRG5, ADGRG7, ADGRL3, ADGRL4, ADHFE1, ADI1, ADNP2, ADORA1, ADORA2A, ADPGK, ADPRH, ADPRS, ADRB1, ADSS1, ADSS2, AEN, AFF2, AFG1L, AFG2B, AGA, AGAP2, AGAP3, AGTR1, AHSG, AK2,
AK8, AKAP12, AKAP17B, AKAP7, AKIRIN2, AKR1B1, AKR7A2, AKT2, AKT3, ALDH16A1, ALDH1L1, ALDH1L2, ALDH3A2, ALDH5A1, ALDOC, ALG13, ALG14, ALG2, ALG5, ALG6, ALKBH2, ALKBH4, ALKBH8, ALOX15B, ALOX5,
ALOX5AP, ALPK2, ALPL, ALX1, AMBP, AMELX, AMER1, AMIGO3, AMN, AMOTL2, AMPD3, AMT, ANAPC10, ANAPC11, ANAPC15, ANGEL2, ANKMY2, ANKRD1, ANKRD11, ANKRD13B, ANKRD29, ANKRD33B, ANKRD42, ANKRD60, ANKS1A,
ANKS3, ANKS6, ANKZF1, ANO9, ANP32E, ANTKMT, AOC1, AP1AR, AP1G2, AP1S1, AP2S1, AP4B1, AP5M1, APAF1, APBB1, APEH, APEX2, APH1B, APLF, APLP1, APOA1, APOBEC3B, APOE, APOOL, AQP4,
ARF3, ARHGAP23, ARHGAP24, ARHGAP25, ARHGAP27, ARHGAP30, ARHGAP39, ARHGAP45, ARHGAP6, ARHGEF1, ARHGEF11, ARHGEF15, ARHGEF16, ARHGEF19, ARHGEF25, ARHGEF39, ARHGEF40, ARHGEF7, ARID3B, ARID4B, ARK2C, ARL10, ARL11, ARL2BP, ARL4A,
ARL4D, ARL6, ARL9, ARMC7, ARMC9, ARNT2, ARPP21, ARRDC3, ARSJ, ASAH2, ASB8, ASCL4, ASF1B, ASL, ASNSD1, ASPHD2, ASPM, ASTE1, ASXL1, ATAD2, ATF3, ATF5, ATG12, ATG16L1, ATG2A,
ATG4C, ATL1, ATOH8, ATOSB, ATP10A, ATP1B2, ATP1B4, ATP4B, ATP5ME, ATP6V0A4, ATP6V1C2, ATP6V1G2, ATP8B2, ATR, ATRIP, ATXN2L, ATXN7L1, ATXN7L2, ATXN7L3, AVP, AVPR2, AXIN2, AZGP1, AZIN2, B3GALT1,
B3GALT2, B3GLCT, B3GNT5, B4GALNT2, B4GALT2, B4GALT3, BACC1, BACE1, BAG1, BAG4, BAIAP3, BAMBI, BANK1, BANP, BAP1, BARD1, BAX, BBS4, BCAM, BCAS4, BCCIP, BCDIN3D, BCKDHB, BCL3, BCL6B,
BCL7A, BCL7B, BCORL1, BCS1L, BDH2, BEST1, BET1, BEX1, BEX3, BHLHA9, BICDL2, BICRA, BID, BIN3, BLM, BLMH, BLOC1S5, BLTP2, BLTP3B, BLVRA, BMI1, BMP1, BMP5, BMP6, BNIP1,
BOK, BORCS5, BPHL, BPIFA1, BPIFB2, BPIFC, BRAT1, BRINP2, BRMS1L, BRPF3, BSPRY, BTBD17, BTBD19, BTBD8, BTC, BTN1A1, BTNL9, BUB1B, BUD23, BUD31, C11orf54, C11orf80, C12H17orf75, C12orf10, C12orf29,
C12orf49, C12orf65, C12orf66, C14H22orf15, C14H8orf74, C14orf119, C15H2orf69, C15orf39, C19orf12, C19orf54, C1GALT1C1, C1orf112, C1orf131, C1orf53, C1QL3, C1QTNF3, C1QTNF7, C1RL, C2, C20orf27, C2CD3, C2orf49, C2orf72, C2orf73, C3H2orf42,
C3orf18, C4A, C4H1orf52, C4H8orf33, C4orf19, C4orf33, C4orf46, C5AR2, C5orf34, C6H19orf18, C6H19orf33, C6orf62, C7orf50, C8G, C9orf131, C9orf152, CA10, CA11, CA12, CA13, CA5B, CA9, CACNA1E, CACNA1I, CACNB1,
CACNB2, CACNB3, CACNG1, CACNG5, CACNG6, CADM2, CADM3, CADM4, CALCR, CALHM2, CALML5, CALY, CAMK1, CAMK2N1, CAMKK1, CAMKV, CAND2, CAPN12, CAPRIN2, CARD14, CARD19, CARMIL1, CARS2, CASD1, CASP10,
CASP3, CASP8AP2, CASP9, CASQ2, CASR, CASS4, CATSPER2, CAV2, CBFA2T3, CBLN4, CBX8, CCAR2, CCDC102A, CCDC107, CCDC12, CCDC126, CCDC136, CCDC137, CCDC14, CCDC170, CCDC185, CCDC24, CCDC28A, CCDC33, CCDC59,
CCDC60, CCDC61, CCDC66, CCDC69, CCDC71, CCDC74B, CCDC88A, CCDC9, CCL17, CCL19, CCL24, CCM2, CCN1, CCN4, CCN5, CCNE1, CCNJ, CCNQ, CCNYL1, CCR10, CCRL2, CCT8L2, CD22, CD248, CD2BP2,
CD300LG, CD34, CD37, CD3D, CD3G, CD53, CD69, CD72, CD79B, CD83, CD84, CD8A, CD93, CDC123, CDC14A, CDC20, CDC25A, CDC37L1, CDC40, CDC42EP4, CDCA4, CDCA7, CDH11, CDH16, CDH23,
CDH6, CDIP1, CDK1, CDK11, CDK14, CDK18, CDK2, CDK3, CDK5R1, CDKAL1, CDKL2, CDKN2AIP, CDKN2C, CDKN3, CDON, CDPF1, CDR2L, CEACAM16, CECR2, CELA2, CELF1, CELF6, CELSR3, CENPA, CENPC,
CENPE, CENPF, CENPP, CENPV, CENPW, CEP104, CEP131, CEP135, CEP170B, CEP20, CEP290, CEP41, CEP43, CEP57, CEP76, CEP85L, CEP89, CEP97, CERS6, CERT1, CFAP157, CFAP58, CFAP65, CFAP70, CFAP97,
CFI, CFP, CFTR, CGN, CGREF1, CGRRF1, CH25H, CHAD, CHADL, CHCHD5, CHD1, CHD1L, CHDH, CHEK1, CHFR, CHGB, CHI3L1, CHMP1A, CHMP6, CHN2, CHPF, CHRD, CHRDL2, CHRNA1, CHRNA3,
CHRNA9, CHRNB1, CHST11, CHST15, CHST7, CHSY1, CIAO1, CIBAR1, CIITA, CISD3, CISH, CITED4, CKAP2L, CLASRP, CLC, CLCC1, CLCF1, CLCN1, CLCN5, CLCN6, CLDN14, CLDN18, CLDN23, CLDN7, CLEC11A,
CLEC14A, CLEC19A, CLEC1A, CLEC2D, CLEC3B, CLEC7A, CLIP2, CLIP3, CLK3, CLMB, CLMN, CLMP, CLN5, CLPTM1L, CLSPN, CLU, CLYBL, CMAH, CMKLR1, CMTM5, CMTR1, CMTR2, CNIH3, CNNM4, CNOT10,
CNPY2, CNPY3, CNST, CNTN3, CNTN4, CNTN6, CNTNAP5, COG1, COL12A1, COL13A1, COL15A1, COL21A1, COL4A1, COL4A4, COL4A6, COL8A2, COL9A2, COLEC10, COLGALT2, COMMD2, COMMD3, COMMD6, COMMD8, COMTD1, COP1,
COPS9, CORO1A, CORO2A, CORO2B, COX18, COXFA4L2, CP, CPA1, CPEB1, CPN1, CPNE5, CPNE8, CPSF2, CPSF4, CPXM2, CRACDL, CRACR2A, CRADD, CREB3, CREB3L4, CRELD2, CRISP2, CRISPLD1, CRLF1, CRLS1,
CRTAC1, CRTC2, CRTC3, CRY1, CRYM, CRYZ, CSF1, CSF2, CSF3, CSF3R, CSK, CSKMT, CSNK1G2, CSPP1, CSRNP1, CSRNP3, CST9L, CSTF2, CTBP2, CTCFL, CTDP1, CTNNA2, CTNNA3, CTNNBL1, CTPS1,
CTRB2, CTRL, CTSO, CTSS, CTTNBP2, CUEDC1, CUL5, CUL7, CXorf38, CXXC5, CYB561D1, CYB5D2, CYB5R3, CYBC1, CYFIP2, CYP11A1, CYP2B6B, CYP2J34, CYP2U1, CYP2W1, CYP39A1, CYP4A24, CYP4V2, CYP7B1, CYRIA,
CYTH4, DAB1, DACH1, DACT1, DALRD3, DAP3, DARS2, DBF4, DBH, DBNDD1, DBP, DCAF10, DCAF13, DCLRE1A, DCLRE1B, DCP1B, DCPS, DCTN3, DCUN1D4, DCX, DDHD1, DDHD2, DDN, DDRGK1, DDX20,
DDX23, DDX24, DDX31, DDX4, DDX51, DDX52, DDX56, DDX59, DDX60, DECR2, DEF6, DEFB1, DENND11, DENND4B, DENR, DERL3, DFFB, DGAT1, DGKD, DGKE, DGKZ, DHFR, DHRS1, DHRS9, DHTKD1,
DHX29, DHX30, DHX36, DHX40, DHX58, DHX8, DIPK1A, DIPK1B, DIPK1C, DIPK2A, DIPK2B, DIS3, DIS3L, DIS3L2, DISP2, DISP3, DIXDC1, DLEU7, DLG2, DLG3, DLGAP2, DLGAP5, DLL4, DLX1, DLX2,
DMAC2L, DMAP1, DMRTA2, DMRTB1, DMXL1, DMXL2, DNA2, DNAAF5, DNAAF8, DNAH12, DNAH9, DNAJB14, DNAJC12, DNAJC15, DNAJC16, DNAJC17, DNAJC2, DNAJC27, DNAJC28, DNAJC9, DNAL1, DNAL4, DNHD1, DNM1, DNM3,
DNTTIP1, DOCK4, DOCK5, DOK7, DOLK, DOLPP1, DPEP1, DPF1, DPF2, DPF3, DPH1, DPH5, DPH6, DPM2, DPP10, DPP3, DPP4, DPY19L4, DRD2, DSCAM, DSE, DSG2, DSPP, DSTYK, DTL,
DTWD1, DTX3, DTX3L, DUOX2, DUS1L, DUSP14, DUSP19, DUSP2, DUSP26, DUSP28, DYM, DYNC2H1, DYNC2I1, DYRK2, DYRK3, DYSF, DZANK1, DZIP1, DZIP3, E2F1, E2F3, E4F1, EBF2, ECE1, ECHDC3,
EDA, EDAR, EDARADD, EDDM3B, EDEM2, EDN1, EDNRA, EED, EEF1E1, EEF2KMT, EEIG2, EFCAB12, EFCAB7, EFNA4, EFNA5, EFNB2, EFR3B, EGFL7, EGLN2, EHBP1, EID1, EIF1B, EIF2AK1, EIF2AK2, EIF2AK3,
EIF3M, EIF4E2, EIPR1, ELAC1, ELAPOR2, ELAVL3, ELF4, ELL3, ELMOD1, ELMOD2, ELMOD3, ELP1, EMC10, EMC9, EMCN, EME1, EMID1, EMILIN1, EMILIN2, EMILIN3, EML2, EML3, EML4, ENDOV, ENGASE,
ENHO, ENO4, ENOX2, ENPEP, ENPP2, ENPP4, ENTPD5, ENTR1, ENTREP2, ENTREP3, EOGT, EPB41L2, EPCAM, EPDR1, EPG5, EPHA7, EPHB2, EPHB4, EPHB6, EPHX2, EPS8L1, ERCC4, ERCC6, ERCC8, ERI2,
ERICH1, ERICH3, ERMAP, ERN1, ERO1B, ESCO2-2, ESPNL, ESRRB, EVC, EVI5, EVI5L, EXD3, EXO1, EXO5, EXOG, EXOSC1, EXOSC2, EXOSC3, EYA2, EZH1, F12, F13A1, F1RF63_PIG, F1RI37_PIG, F1RWE6_PIG,
F1RXJ3_PIG, F1RXJ8_PIG, F1RYH2_PIG, F1S7L1_PIG, F1S975_PIG, F1SMF9_PIG, F1SSN1_PIG, F1SUX2_PIG, F2RL2, FAH, FAM110A, FAM110B, FAM114A1, FAM117A, FAM120B, FAM131C, FAM149A, FAM149B1, FAM170B, FAM171B, FAM177B, FAM178B, FAM181B, FAM185A, FAM193A,
FAM20A, FAM20C, FAM217B, FAM221B, FAM234B, FAM3A, FAM43A, FAM53C, FAM76B, FAM78A, FAM78B, FAM81A, FANCG, FARP1, FAS, FASTKD3, FAT3, FAXDC2, FBLN2, FBLN5, FBLN7, FBP1, FBXL18, FBXL6, FBXO17,
FBXO24, FBXO25, FBXO39, FBXO4, FBXO5, FBXO6, FBXO7, FCAMR, FCGBP, FCN1, FCSK, FDXACB1, FFAR4, FGD5, FGF10, FGF12, FGF13, FGF21, FGF23, FGF8, FGFR1, FGFR3, FGG, FGGY, FGR,
FHIP1B, FHIP2B, FHL2, FIBIN, FIGLA, FIGN, FILIP1, FITM1, FJX1, FKBP14, FKBP1B, FKBP3, FKBPL, FLAD1, FLOT2, FLT3, FLVCR1, FLYWCH1, FMN2, FNDC1, FNDC3A, FNDC4, FNTB, FOS, FOXA2,
FOXA3, FOXB1, FOXD4, FOXE1, FOXE3, FOXF2, FOXI1, FOXI2, FOXL1, FOXM1, FRG1, FRMD1, FRMD3, FRMD8, FRMPD2, FSD1L, FSD2, FST, FTH1, FTSJ1, FTSJ3, FUBP3, FUCA2, FUNDC1, FUOM,
FUT9, FXN, FXYD2, FXYD5, FZD3, G2E3, G6PC3, GAA, GAB2, GABPB1, GABPB2, GADD45G, GADL1, GALM, GALNT11, GALNT16, GALNT18, GALNT5, GALNT7, GALNT9, GALP, GANC, GAR1, GAREM2, GARIN1A,
GARIN5A, GAS6, GASK1A, GATA2, GATA5, GATAD1, GATM, GBE1, GCA, GCC1, GCC2, GCKR, GDAP1L1, GDF10, GDF11, GDF9, GDPD2, GEMIN2, GEMIN5, GEN1, GET1, GFAP, GFER, GFI1B, GFOD1,
GFRA4, GGA2, GGA3, GGACT, GGH, GGNBP2, GGPS1, GGT5, GGT6, GGT7, GHDC, GHR, GIGYF2, GJB5, GJD4, GLA, GLCCI1, GLI2, GLI4, GLIPR2, GLMP, GLRX3, GLT8D2, GLTPD2, GMPR2,
GMPS, GNB1L, GNG13, GNG14, GNL1, GNL3, GNPAT, GNPDA2, GNRHR2, GOLGA2, GOLGB1, GON4L, GON7, GORAB, GP2, GPAM, GPATCH1, GPATCH2, GPATCH4, GPC4, GPD1L, GPN1, GPR108, GPR153, GPR15LG,
GPR173, GPR180, GPR183, GPR37, GPR37L1, GPR52, GPR75, GPRASP3, GPRC5B, GPRC5C, GPSM3, GPT, GPX7, GPX8, GRAMD1A, GRAMD1B, GRAMD2A, GRAMD2B, GRAP2, GRB10, GRB7, GREB1L, GREM1, GRHPR, GRIA1,
GRIK3, GRIK5, GRIN3A, GRIP2, GRK4, GRK7, GRM1, GRM7, GRP, GSDMA, GSE1, GSKIP, GSTCD, GSTO1, GSTZ1, GTF3A, GTF3C1, GTPBP10, GUCD1, GUCY1A1, GUCY2D, GUF1, GUSB, GZMM, H2AC1,
HAMP, HAND1, HAS1, HAS2, HAT1, HAUS7, HAVCR1, HAX1, HCRT, HDAC8, HDDC2, HDGFL1, HEATR6, HEBP1, HECTD4, HELLS, HELQ, HEMK1, HENMT1, HEPACAM2, HES6, HEXA, HEXIM2, HEY1, HEY2,
HEYL, HHEX, HHIPL1, HIBCH, HINT3, HIPK3, HIRIP3, HIVEP1, HJURP, HJV, HLTF, HLX, HMBS, HMCES, HMGA2, HMGB3, HMGN3, HMGXB3, HMOX1, HMX1, HMX2, HMX3, HNF1A, HNF1B, HNMT,
HNRNPLL, HOXA13, HOXA2, HOXA4, HOXB1, HOXB3, HOXB4, HOXB5, HOXB6, HOXB8, HOXB9, HOXD3, HOXD4, HP, HPS1, HPS5, HRC, HRH1, HS3ST3A1, HS3ST5, HS6ST3, HSD11B1, HSD11B1L, HSD17B1, HSD17B7,
HSD3B1, HSDL1, HSF1, HSF2, HSPA12A, HSPA13, HSPB9, HSPBAP1, HSPBP1, HTRA3, HTT, HVCN1, HYKK, HYOU1, HYPK, I3L7K4_PIG, I3LA07_PIG, I3LAX9_PIG, I3LLG5_PIG, I3LND9_PIG, I3LQ36_PIG, ICE2, ID1, ID4, IFFO1,
IFI35, IFI44, IFNA1, IFRD2, IFT122, IFT22, IFT43, IFT54, IGF2BP1, IGFALS, IGSF1, IGSF10, IGSF8, IGSF9, IHH, IKBIP, IKBKG, IL11RA, IL12A, IL18BP, IL18R1, IL22RA1, IL25, IL34, ILDR2,
ILKAP, IMMP2L, IMP3, INA, INF2, ING1, ING2, ING3, INHBA, INIP, INKA2, INO80B, INO80E, INS, INSYN2A, INTS11, INTS13, INTS4, INTS5, INTS6L, INTS7, IPO4, IQSEC2, IQSEC3, IRF2BP1,
IRF9, IRGQ, ISCA2, ISG20L2, ISLR, ISM1, ISM2, ISOC2, ISX, ITFG2, ITGA1, ITGA11, ITGA2B, ITGA5, ITGB3, ITGBL1, ITIH2, ITIH4, IYD, IZUMO1R, JADE1, JADE3, JAK2, JAM2, JAM3,
JAML, JCHAIN, JMJD6, JMJD8, JPH2, JPH4, K7GRN6_PIG, K7GSB8_PIG, KASH5, KAT2A, KATNB1, KATNIP, KAZALD1, KBTBD3, KBTBD7, KCNB1, KCNC4, KCND2, KCND3, KCNG1, KCNG2, KCNG4, KCNH2, KCNK10, KCNK15,
KCNK17, KCNK6, KCNMA1, KCNN4, KCNU1, KCP, KCTD10, KCTD11, KCTD12, KCTD17, KCTD6, KCTD7, KDF1, KDM4C, KDM6B, KDM8, KHDRBS3, KHSRP, KIAA0408, KIAA0513, KIAA0586, KIAA1143, KIAA1217, KIAA2012, KIAA2013,
KIF14, KIF15, KIF17, KIF18B, KIF20B, KIF23, KIF24, KIF26B, KIF27, KIF2C, KIF3B, KIF4A, KIFC1, KIFC3, KIRREL3, KISS1, KLF1, KLF9, KLHDC4, KLHDC7A, KLHDC7B, KLHDC8A, KLHL1, KLHL12, KLHL13,
KLHL14, KLHL21, KLHL29, KLHL33, KLHL35, KLHL38, KLHL40, KLHL5, KMO, KMT2B, KNDC1, KPNA7, KRT18, KRT32, KRT34, KRT72, KRT8, KRT82, KRTCAP3, KRTDAP, KSR1, KYNU, L2HGDH, L3MBTL2, L3MBTL3,
LAMC2, LAMC3, LAMTOR2, LAPTM5, LARS2, LBP, LCK, LCMT2, LCN6, LCOR, LCORL, LCP1, LDHD, LDLRAD1, LDLRAD2, LDLRAD3, LEMD2, LEPROTL1, LETM1, LETM2, LGI1, LGI3, LHFPL1, LHFPL7, LHX2,
LHX6, LIF, LIG1, LIG4, LIMK1, LIN52, LIN7B, LINGO1, LINS1, LIPE, LIPT2, LLPH, LMBR1L, LMF1, LMF2, LMLN, LMO3, LMTK1, LMTK2, LMX1B, LNPEP, LNPK, LNX1, LNX2, LOC100152206,
LOC100152710, LOC100152712, LOC100152873, LOC100152878, LOC100152940, LOC100153093, LOC100153094, LOC100153240, LOC100153366, LOC100153719, LOC100154042, LOC100154323, LOC100154757, LOC100154979, LOC100155138, LOC100156062, LOC100156107, LOC100156119, LOC100156611, LOC100156766, LOC100157391, LOC100157785, LOC100157987, LOC100158011, LOC100158167,
LOC100512174, LOC100512210, LOC100512926, LOC100513259, LOC100513362, LOC100513517, LOC100513863, LOC100513868, LOC100514009, LOC100514860, LOC100514986, LOC100515551, LOC100515837, LOC100516039, LOC100516084, LOC100516631, LOC100517129, LOC100517649, LOC100518301, LOC100518330, LOC100519177, LOC100520042, LOC100520329, LOC100520342, LOC100520401,
LOC100521140, LOC100521825, LOC100521877, LOC100522130, LOC100522401, LOC100522887, LOC100523076, LOC100523624, LOC100523670, LOC100524388, LOC100524508, LOC100524737, LOC100525318, LOC100620339, LOC100621521, LOC100622424, LOC100622590, LOC100623999, LOC100624086, LOC100624131, LOC100624226, LOC100626318, LOC100627167, LOC100736569, LOC100736743,
LOC100737069, LOC100737988, LOC100738739, LOC100739490, LOC100739499, LOC102158088, LOC110255217, LOC110255232, LOC110258087, LOC110258131, LOC110258642, LOC110258855, LOC110259001, LOC110259265, LOC396787, LOC641352, LONRF1, LONRF3, LOX, LOXL1, LOXL2, LOXL4, LPAR4, LPCAT2, LRATD1,
LRCH2, LRFN3, LRIF1, LRP11, LRP2, LRP3, LRP8, LRRC24, LRRC32, LRRC3C, LRRC4, LRRC43, LRRC45, LRRC73, LRRC8B, LRRCC1, LRRK1, LRRK2, LRRTM3, LRSAM1, LRWD1, LSAMP, LSM11, LSM3, LTBP2,
LTBR, LTV1, LY6H, LY75, LYAR, LYN, LYPD1, LYPLA2, LYRM1, LYSMD4, LYZ, LZTFL1, LZTR1, MAB21L4, MACO1, MAD2L2, MAFK, MAGEB18, MAGEF1, MAGI1, MAGI2, MAGOHB, MAIP1, MAMDC4, MAML2,
MAMLD1, MAN1C1, MAN2A2, MAN2C1, MAP2K5, MAP3K12, MAP3K13, MAP3K14, MAP3K21, MAP3K6, MAP3K8, MAP6, MAP7D2, MAPK4, MARK1, MARVELD2, MAST2, MAT2B, MATN1, MATN2, MBD6, MBOAT7, MC3R, MCAM, MCCD1,
MCF2, MCM3, MCM4, MCM9, MCPH1, MCRS1, MCTP2, MDC1, MDFI, MDFIC, MDGA2, MDN1, ME2, ME3, MECOM, MED10, MED12L, MED24, MED25, MED27, MEDAG, MEGF11, MEGF8, MEOX1, MEPCE,
MESP1, METAP1D, METTL1, METTL21A, METTL22, METTL24, METTL25B, METTL2A, METTL4, MFAP2, MFAP3, MFSD2A, MGAT3, MGAT4C, MGAT5, MGAT5B, MGME1, MGST2, MIB2, MICALL2, MID1IP1, MIDEAS, MIER1, MIGA1, MIGA2,
MINDY4, MIPEP, MIR100, MIR105-2, MIR124A-2, MIR1285, MIR146B, MIR181B-2, MIR181C, MIR184, MIR187, MIR196A-2, MIR205, MIR214, MIR218-1, MIR2411, MIR30D, MIR324, MIR34A, MIR411, MIR484, MIR504, MIR505, MIR652, MIR744,
MIR9-1, MIR98, MIR99B, MIRLET7A-1, MIRLET7I, MKRN2, MLH1, MLLT11, MLST8, MLX, MMAB, MMD, MMGT1, MMP11, MMP15, MMP23, MMP24, MMP7, MMRN1, MNDA, MNX1, MOB3C, MOCOS, MOGAT2, MOK,
MON1B, MORN2, MOV10, MPDZ, MPHOSPH8, MPI, MPZ, MRC1, MRE11, MRM3, MROH6, MRPL10, MRPL12, MRPL2, MRPL22, MRPL24, MRPL28, MRPL36, MRPL46, MRPS11, MRPS18B, MRPS25, MRPS27, MRPS30, MRPS31,
MRPS5, MRPS6, MRPS7, MRS2, MRTFA, MS4A12, MSANTD2, MSH2, MSI1, MSMB, MSRB1, MSX1, MT-2B, MTA2, MTARC1, MTCP1, MTERF1, MTERF2, MTERF3, MTFMT, MTFP1, MTFR2, MTG1, MTHFD2, MTHFSD,
MTM1, MTMR10, MTMR14, MTMR4, MTOR, MTPAP, MTRR, MTX1, MUSK, MVK, MX1, MYBBP1A, MYBPH, MYCL, MYCN, MYCT1, MYEF2, MYF6, MYH7, MYH7B, MYLK, MYO19, MYO1B, MYO1G, MYPOP,
MYRIP, MYT1L, MZT1, NAA30, NAA38, NAAA, NAB1, NADSYN1, NAGA, NAGPA, NALF2, NANOS1, NAPB, NARS2, NAV3, NCALD, NCAPG, NCAPH, NCF1, NCKAP1L, NCKAP5, NCKIPSD, NCLN, NCMAP, NCOA7,
NDE1, NDOR1, NDP, NDRG2, NDST3, NDUFA1, NDUFA6, NDUFAF2, NDUFAF3, NDUFAF4, NDUFAF6, NDUFAF7, NDUFB3, NDUFS5, NECTIN2, NECTIN3, NEDD4, NEFM, NEIL1, NEIL3, NELFA, NENF, NEU1, NEU3, NEURL1B,
NEURL4, NEXMIF, NFATC2, NFATC2IP, NFE2, NFKBIE, NFRKB, NFX1, NFXL1, NGB, NGDN, NHLH2, NHSL2, NHSL3, NID2, NIM1K, NIN, NIP7, NIT2, NKAP, NKG7, NKIRAS2, NKX2-1, NKX2-3, NKX2-4,
NKX2-5, NKX2-8, NKX6-1, NLE1, NLN, NLRC3, NLRC5, NLRP7, NLRX1, NME2, NME3, NMNAT1, NMRAL1, NMU, NMUR1, NMUR2, NOAZFP, NOB1, NOC4L, NOL10, NOL4L, NOL8, NOLC1, NOP2, NOPCHAP1,
NOS2, NOX4, NPAS3, NPAT, NPFF, NPHP3, NPL, NPLOC4, NPM3, NPR2, NPRL3, NPTXR, NQO2, NR2C1, NR2C2AP, NR2F1, NR3C1, NR5A1, NR5A2, NRG3, NRG4, NRIP2, NRL, NRXN2, NSD1,
NSD2, NSMCE4A, NSRP1, NSUN3, NSUN4, NT5M, NTF4, NTM, NTMT1, NTN5, NTNG1, NTPCR, NTRK3, NUB1, NUBP2, NUDC, NUDCD3, NUDT1, NUDT13, NUDT16, NUDT17, NUDT5, NUF2, NUP107, NUP188,
NUP35, NUP42, NUP54, NUP93, NXPE3, NXT1, OAS1, OASL, OAZ2, OBI1, OBP2B, ODAD4, ODF2L, OGFOD3, OGG1, OIP5, OLF42-3, OLFM1, OLFML1, OLFML2B, OLFML3, OLIG1, ONECUT2, OPRK1, OR4K2,
OR51E1, OR51E2, ORAI1, ORAI2, ORC1, ORC3, ORC5, OSBP2, OSBPL10, OSBPL5, OSBPL6, OSGEP, OSGEPL1, OSGIN2, OTC, OTOS, OTUB2, OTUD6B, OTUD7B, OTULINL, OTX1, OVOL1, OXNAD1, P2RX2, P2RX6,
P2RX7, P2RY10, P2RY12, P2RY14, P2RY4, P3H1, P3H3, PAAF1, PACS1, PACSIN1, PACSIN2, PAFAH1B3, PAG1, PAK1IP1, PAK3, PALS2, PAMR1, PANX1, PAQR4, PARP11, PARP14, PARS2, PARVG, PATZ1, PBDC1,
PBK, PBX3, PCBD1, PCCA, PCDH15, PCDH17, PCDH19, PCED1A, PCGF1, PCGF3, PCGF5, PCGF6, PCLO, PCNP, PCSK4, PCSK9, PCYOX1L, PCYT1B, PDCD2L, PDCD7, PDE10A, PDE12, PDE1A, PDE1C, PDE3A,
PDE4B, PDE7B, PDE9A, PDGFA, PDGFRL, PDIA2, PDIA5, PDIK1L, PDLIM2, PDP2, PDPN, PDYN, PDZD11, PDZD7, PDZRN3, PDZRN4, PEAR1, PEF1, PELO, PELP1, PER1, PEX13, PEX14, PEX2, PEX6,
PFDN2, PFDN4, PFDN6, PFKFB1, PFKFB4, PFKM, PGAM5, PGAP3, PGLYRP1, PGLYRP2, PGM3, PGPEP1L, PHACTR2, PHC1, PHF1, PHF10, PHF12, PHF14, PHF23, PHF8, PHGDH, PHKB, PHLDB3, PHTF1, PHYHD1,
PHYHIPL, PHYKPL, PIANP, PIAS4, PICK1, PIDD1, PIEZO2, PIF1, PIGH, PIGQ, PIGV, PIGX, PIGZ, PIH1D1, PIK3IP1, PIK3R5, PIKFYVE, PILRA, PIN1, PIP4K2A, PIP4K2B, PITX3, PJA1, PKD1, PKLR,
PKN3, PLA1A, PLA2G1B, PLA2R1, PLAA, PLAAT3, PLAG1, PLAU, PLAUR, PLB1, PLCB1, PLCD4, PLCE1, PLCG1, PLCH1, PLCH2, PLD1, PLEKHA2, PLEKHG2, PLEKHG3, PLEKHG5, PLEKHO1, PLEKHS1, PLGRKT, PLIN3,
PLOD1, PLOD3, PLPP6, PLPP7, PLPPR5, PLS1, PLXND1, PM20D1, PM20D2, PMEPA1, PMM1, PMS2, PNLIP, PNLIPRP3, PNO1, PNOC, PNPLA4, PNPO, POFUT1, POFUT2, POGLUT1, POGLUT3, POLD2, POLE, POLE3,
POLG, POLI, POLL, POLR1A, POLR1B, POLR1E, POLR1F, POLR1H, POLR2H, POLR2J, POLR3B, POLR3C, POLR3E, POLR3F, POMT1, POMT2, POP1, POP4, POU2AF1, POU3F4, POU6F1, POU6F2, PPARA, PPAT, PPEF1,
PPFIBP2, PPID, PPIL1, PPIP5K1, PPM1J, PPP1R14C, PPP1R16B, PPP1R26, PPP1R35, PPP1R3D, PPP1R3G, PPP1R8, PPP1R9B, PPP2R3A, PPP2R5B, PPP2R5D, PPP5C, PPP6R3, PPRC1, PRDM10, PRDM12, PRDM15, PRDM5, PRDM6, PRDX4,
PREX2, PRF1, PRICKLE2, PRICKLE3, PRIM1, PRIM2, PRKAA2, PRKAB1, PRKAG2, PRKAG3, PRKAR1B, PRKCE, PRKCG, PRKCZ, PRKDC, PRKG1, PRKN, PRKRA, PRLR, PRM2, PRMT7, PRMT9, PRND, PROCR, PROK1,
PROX1, PRPF3, PRPF31, PRPF4, PRPH, PRPS2, PRPSAP1, PRR15, PRR19, PRR32, PRR35, PRRC2B, PRRT2, PRSS16, PRSS23, PRSS55, PRSS56, PRXL2B, PSD, PSD3, PSEN2, PSIP1, PSMA2, PSMA5, PSMC2,
PSMC6, PSMD14, PSMD9, PSME2, PSMG4, PSORS1C2, PTCD2, PTCD3, PTCH1, PTCRA, PTGER3, PTGES3, PTGFR, PTGR1, PTH1R, PTH2, PTK2B, PTOV1, PTPA, PTPN23, PTPN7, PTPRB, PTPRC, PTPRD, PTPRE,
PTPRJ, PTPRU, PTRH2, PTTG1, PUS3, PUS7L, PVALB, PWP2, PWWP3A, PXDC1, PXDN, PYGB, PYM1, PYROXD1, PYROXD2, QPCTL, QRFP, QRFPR, QRSL1, R3HCC1L, RAB11FIP3, RAB11FIP4, RAB11FIP5, RAB13, RAB19,
RAB26, RAB27A, RAB29, RAB34, RAB36, RAB3B, RAB4A, RAB4B, RAB7B, RABAC1, RABGAP1L, RABGGTA, RABL6, RAD17, RAD18, RAD51, RAD51AP1, RAD51B, RAD52, RAD54B, RAD54L2, RADIL, RAF1, RAI2, RALGPS1,
RAMAC, RANBP3, RANBP6, RANGRF, RAP1GDS1, RARA, RARS2, RASA3, RASGEF1A, RASGEF1B, RASGRP3, RASL11B, RASSF1, RASSF10, RASSF2, RASSF5, RASSF8, RBAK, RBBP9, RBM14, RBM15B, RBM19, RBM23, RBM27, RBM41,
RBM42, RBM4B, RBPMS, RBPMS2, RCBTB1, RCBTB2, RCC1L, RCCD1, RCHY1, RDH14, RDH16, RECK, RECQL5, REEP1, REEP4, REEP6, REL, REM1, RENBP, REXO1, RFC1, RFC5, RFFL, RFLNA, RFLNB,
RFX3, RFXANK, RGCC, RGP1, RGR, RGS10, RGS12, RGS4, RGS6, RHBDD1, RHBDD3, RHBDF2, RHCE, RHOBTB1, RHOBTB3, RHOD, RHOV, RHPN2, RILP, RILPL2, RIMBP2, RIMS1, RIMS2, RINL, RINT1,
RIPK1, RIPK3, RIPOR1, RIPOR2, RIPPLY1, RITA1, RMC1, RMDN3, RNASEH1, RNASEK, RNF114, RNF121, RNF122, RNF123, RNF125, RNF135, RNF141, RNF151, RNF157, RNF167, RNF182, RNF20, RNF214, RNF222, RNF44,
ROBO2, ROBO4, ROGDI, ROPN1L, ROR1, RP1L1, RPA1, RPA3, RPAP1, RPAP3, RPIA, RPL10L, RPL17-C18orf32, RPL22, RPL22L1, RPL26L1, RPL27, RPL38, RPP25L, RPRD1A, RPRML, RPS11, RPS19, RPS23, RPS27A,
RPS27L, RPS6KA1, RPS6KA5, RPTOR, RPUSD1, RPUSD3, RRAGD, RRH, RRM2, RRM2B, RRN3, RRP1B, RRP9, RRS1, RSRC1, RTF2, RTKN2, RTN4RL1, RTP1, RTRAF, RTTN, RUFY3, RUFY4, RUMY1, RUNX1,
RUNX1T1, RUSC2, RUVBL2, RWDD1, RWDD2A, RWDD3, RXRG, RXYLT1, S100A10, S1PR3, SACK1F, SACK1G, SAE1, SAG, SALL2, SAMTOR, SARNP, SARS2, SART3, SASH1, SASH3, SASS6, SAV1, SCAF1, SCAMP5,
SCAND1, SCCPDH, SCIN, SCLT1, SCML2, SCML4, SCN3A, SCN4B, SCN5A, SCN7A, SCN8A, SCNN1D, SCNN1G, SCO2, SCRT1, SCUBE3, SCYL3, SDAD1, SDC3, SDCBP2, SDCCAG8, SDF2L1, SDHD, SDR42E1, SDSL,
SEC14L5, SEC31B, SEC61A2, SEC61B, SEC61G, SEL1L3, SELENBP1, SELENOM, SELENOO, SELENOS, SELENOT, SELL, SELP, SEMA3A, SEMA3D, SEMA3F, SEMA3G, SEMA4A, SEMA4C, SEMA4F, SEMA4G, SEMA6A, SEMA6C, SEMA6D, SEMA7A,
SENP2, SEPHS1, SEPTIN9, SERAC1, SERINC2, SERPINA3-2, SERPINA5, SERTAD1, SERTAD4, SESN2, SETD6, SETD9, SETDB1, SEZ6L, SF3B6, SFI1, SFRP2, SFRP5, SFSWAP, SFT2D3, SFTA2, SFXN2, SFXN3, SFXN5, SGF29,
SGK3, SGMS2, SGO2, SGSM1, SGSM2, SGSM3, SGTB, SH2B1, SH2D6, SH2D7, SH3BGR, SH3BP5, SH3GL3, SH3GLB2, SHARPIN, SHB, SHE, SHISAL1, SHOX2, SHPK, SHPRH, SHROOM3, SIDT1, SIGLEC5, SIM1,
SIRAL2, SIRT1, SIRT7, SIX1, SIX2, SKA1, SKA3, SKOR2, SLC10A2, SLC11A1, SLC12A7, SLC12A9, SLC16A13, SLC16A6, SLC16A9, SLC17A5, SLC18B1, SLC19A1, SLC1A1, SLC22A15, SLC22A3, SLC24A2, SLC25A13, SLC25A15, SLC25A28,
SLC25A32, SLC25A33, SLC25A34, SLC25A40, SLC25A47, SLC26A1, SLC26A2, SLC26A6, SLC27A3, SLC27A4, SLC28A1, SLC29A3, SLC29A4, SLC2A11, SLC2A13, SLC2A7, SLC30A3, SLC30A8, SLC32A1, SLC33A1, SLC35A3, SLC35B2, SLC35D1, SLC35D3, SLC35E2,
SLC35F1, SLC35F2, SLC35F3, SLC35F5, SLC35F6, SLC35H1, SLC38A10, SLC39A14, SLC39A2, SLC39A8, SLC3A1, SLC41A2, SLC43A2, SLC45A1, SLC45A2, SLC45A3, SLC45A4, SLC47A2, SLC49A3, SLC4A11, SLC4A1AP, SLC4A3, SLC4A7, SLC52A2, SLC52A3,
SLC5A2, SLC5A6, SLC5A8, SLC60A2, SLC66A1, SLC66A2, SLC66A3, SLC68A1, SLC6A4, SLC6A6, SLC75A1, SLC7A1, SLC7A10, SLC7A2, SLC7A7, SLC7A8, SLC9A3, SLC9A7, SLC9A9, SLC9B2, SLCO1A2, SLCO2B1, SLFNL1, SLIT3, SLITRK5,
SLITRK6, SLU7, SLX4, SMAD3, SMAD6, SMAD7, SMAD9, SMARCA1, SMARCAL1, SMARCD2, SMARCD3, SMARCE1, SMC2, SMG6, SMIM19, SMIM8, SMN1, SMPD2, SMS, SMUG1, SMURF1, SMYD5, SNAP91, SNAPC1, SNPH,
SNRNP35, SNRNP48, SNRPA1, SNRPC, SNRPE, SNTA1, SNTB2, SNUPN, SNX11, SNX16, SNX18, SNX2, SNX20, SNX31, SNX33, SOCS7, SOD3, SOHLH1, SORBS2, SORBS3, SORCS1, SORCS2, SORCS3, SOST, SOSTDC1,
SOWAHB, SOX11, SOX21, SOX9, SP110, SP4, SP7, SP9, SPACA4, SPACA6, SPAG11, SPAG8, SPART, SPATA13, SPATA17, SPATA20, SPATA3, SPATA6, SPC25, SPCS1, SPG21, SPICE1, SPINK4, SPMI, SPOCK2,
SPON1, SPRED3, SPRTN, SPRY2, SPRY3, SPRY4, SPRYD3, SPRYD4, SPSB3, SPSB4, SPTB, SRCIN1, SRGAP1, SRM, SRPK2, SRPK3, SRRD, SRSF12, SSBP3, ssc-miR-155-3p, ssc-miR-19b, ssc-miR-2366, ssc-miR-28-5p, ssc-miR-365-3p, ssc-miR-92a,
SSRP1, SSTR1, SSU72, ST14, ST6GAL1, ST6GALNAC5, ST6GALNAC6, ST8SIA1, ST8SIA2, STAB1, STAG3, STAMBPL1, STARD10, STARD5, STC1, STEAP1, STEAP3, STIM2, STK10, STK16, STK25, STK26, STK32A, STK32C, STK33,
STK36, STMN2, STOML2, STRA8, STRADA, STRIP2, STS-2, STX12, STX1A, STX4, STXBP1, STXBP6, SUCO, SUGCT, SUGT1, SULF1, SULT4A1, SUMF1, SUPT6H, SUSD3, SUSD4, SUV39H1, SV2A, SVEP1, SYBU,
SYCE2, SYN1, SYNDIG1, SYNDIG1L, SYNGR3, SYNJ1, SYNJ2, SYNRG, SYT11, SYT9, SYTL2, SYTL4, SYTL5, TACC2, TACC3, TACO1, TADA1, TAF10, TAF11, TAF12, TAF13, TAF1A, TAF4B, TAF6L, TAF8

Term: tongue epithelium
Identifier: BTO:0000992
Parent terms: is a epithelium; part of tongue
